mGluR2 modulator 1
Homo sapiens, Probes & Drugs

Targets (5):
- CYP1A2 (cytochrome P450 family 1 subfamily A member 2): biochemical pActivity 5.03
- CYP2C9 (cytochrome P450 family 2 subfamily C member 9): biochemical pActivity 5.16
- CYP2D6 (cytochrome P450 family 2 subfamily D member 6 (gene/pseudogene)): biochemical pActivity 5.16
- GRM2 (glutamate metabotropic receptor 2): cellular pActivity 7.52
- NR1I2 (nuclear receptor subfamily 1 group I member 2): biochemical pActivity 5.11
